# macropinocytic cup (GO:0070685)

Organism: Homo sapiens
Source: miEAA, GO Annotations indirect mature

microRNAs (51):
hsa-miR-302b-3p hsa-miR-373-3p hsa-miR-142-5p hsa-miR-3942-5p hsa-miR-519a-3p hsa-miR-1252-3p hsa-miR-3119 hsa-miR-301b-3p hsa-miR-520e-3p hsa-miR-3646 hsa-miR-19b-3p hsa-miR-5692b hsa-miR-454-3p hsa-miR-4703-5p hsa-miR-580-5p hsa-miR-302e hsa-miR-302d-3p hsa-miR-410-3p hsa-miR-577 hsa-miR-5692c hsa-miR-518a-5p hsa-miR-132-5p hsa-miR-340-5p hsa-miR-141-5p hsa-miR-372-3p
hsa-miR-98-5p hsa-miR-130a-3p hsa-miR-19a-3p hsa-miR-497-3p hsa-miR-5697 hsa-miR-519c-3p hsa-miR-302c-3p hsa-miR-519b-3p hsa-miR-520c-3p hsa-miR-451b hsa-miR-4295 hsa-miR-6834-3p hsa-miR-520d-3p hsa-miR-5186 hsa-miR-520b-3p hsa-miR-527 hsa-miR-302a-3p hsa-miR-5590-3p hsa-miR-520a-3p hsa-miR-301a-3p hsa-miR-3160-5p hsa-miR-562 hsa-miR-130b-3p hsa-miR-3666 hsa-miR-3691-3p
hsa-miR-652-3p
